Structure: M cell
Species: Caenorhabditis elegans
Database: WormBase anatomy annotations
Description: Postembryonic mesoblast of pedigree MSapaapp.
Identifier: WBbt:0004489
Synonyms: MSapaapp
Parent terms: is a blast cell

Genes expressed here (14):
- ace-1 (Acetylcholinesterase 1): WBPaper00003620
- pal-1 (Homeobox protein pal-1): WBPaper00004499 | enriched, WBPaper00061340
- unc-62 (Homeobox protein unc-62): WBPaper00042262
- cki-1 (Cyclin-dependent kinase inhibitor 1): WBPaper00003201
- mig-5 (Segment polarity protein dishevelled homolog mig-5): WBPaper00053617
- efn-2 (Ephrin RBD domain-containing protein): WBPaper00044067
- mls-2 (Homeobox protein mls-2): WBPaper00026712; WBPaper00062471
- daf-12 (Nuclear hormone receptor HR3;Nuclear hormone receptor family member daf-12): WBPaper00004181 | enriched, WBPaper00061340
- lin-14 (Protein lin-14): WBPaper00001468; WBPaper00001137
- hlh-8 (Twist-related protein): WBPaper00003174; WBPaper00032077 | enriched, WBPaper00061340
- unc-39 (Homeobox protein unc-39): WBPaper00024327
- mig-14 (Protein wntless homolog): WBPaper00045530
- dsh-2 (DiSHevelled related): WBPaper00053617
- ceh-20 (Homeobox protein ceh-20): WBPaper00025016

Genes expressed here: enriched, WBPaper00061340 (296):
aakg-4, aakg-5, aat-1, akap-1, anc-1, arrd-18, B0041.1, B0310.1, B0545.4, B0563.8, bcmo-2, bed-3, best-13, bgal-1, byn-1, C01C4.3, C05D9.9, C05G5.7, C14B4.2, C16C10.8, C17G10.1, C18A3.3, C25A1.16, C26F1.3, C32D5.4,
C34E7.3, C38D4.7, C43E11.9, C47D12.5, C47E12.12, C48B6.2, C49H3.3, C53H9.2, ccch-1, clec-149, clp-4, cnnm-3, cpg-4, cpg-9, cpna-3, cup-16, cwn-1, cyn-7, D1054.8, D2030.3, dap-1, dbl-1, dkc-1, dph-5, dve-1,
eef-1A.1, eef-1B.1, eef-1B.2, eef-1G, eef-2, egl-13, egl-15, eif-2A, eif-6, emg-1, endu-1, ent-2, F02D8.4, F07E5.5, F10E7.5, F13G3.10, F17C11.4, F19B6.1, F22B7.9, F23B12.7, F29C12.6, F30A10.15, F37C4.5, F38B6.6, F43G6.4,
F49C5.7, F49E2.5, F53E10.6, F53F4.11, F56C9.3, F56C9.6, F58B3.4, far-1, far-2, fat-2, fau-1, fbxb-78, fib-1, flp-10, flp-15, garr-1, gdh-1, gldi-1, glna-1, gmps-1, gon-1, gop-2, grwd-1, gst-24, icd-1,
icd-2, iff-2, imb-3, ins-18, K01A2.5, K05C4.5, K07A1.13, K10B4.1, K12H4.3, lec-1, lec-4, let-611, lmn-1, lpd-6, M01A8.1, M05D6.9, mab-31, mab-5, mac-1, map-2, metl-13, mfsc-1, mig-1, mig-6, moc-5,
nap-1, ndk-1, nex-1, ngp-1, nhj-1, nid-1, nifk-1, nlp-43, nog-1, nol-56, nol-58, npr-1, nssp-40, ntl-2.2, nucl-1, ocam-1, odd-2, oig-4, pab-1, pbo-5, pes-5, pitr-1, plag-15, prdh-1, prmt-1,
pro-2, psme-3, psme-4, puf-12, pwp-1, R01H2.4, R06C1.4, R74.8, rack-1, rbm-3.2, rpac-19, rpl-10a, rpl-10L, rpl-11.2, rpl-12, rpl-13, rpl-13A, rpl-14, rpl-15, rpl-17, rpl-18, rpl-18A, rpl-19, rpl-21, rpl-22,
rpl-23, rpl-23A.1, rpl-23A.2, rpl-24, rpl-26, rpl-27, rpl-27A, rpl-28, rpl-29, rpl-3, rpl-30, rpl-31, rpl-32, rpl-34, rpl-35, rpl-35A, rpl-36, rpl-36A, rpl-37.1, rpl-37A, rpl-38, rpl-39, rpl-4, rpl-41.2, rpl-5,
rpl-6, rpl-7, rpl-7A, rpl-8, rpl-9, rplp-0, rplp-1, rplp-2.1, rplp-2.2, rpoa-12, rps-10, rps-11, rps-12, rps-13, rps-14, rps-15, rps-15A, rps-16, rps-17, rps-18, rps-19, rps-2, rps-20, rps-21, rps-23,
rps-24, rps-25, rps-26, rps-27, rps-27A, rps-28, rps-29, rps-3, rps-3A, rps-4, rps-5, rps-6, rps-7, rps-8, rps-9, rpsa-1, rrp-8, rrsr-1, rsl-24D1, ruvb-1, sbsp-1, sdz-21, sem-2, shl-1, sma-3,
snf-11, snu-13, spon-1, sro-1, T10B10.4, T11B7.2, T22D1.3, T25G3.3, T28D6.6, tct-1, tgt-1, trpa-2, tsp-8, ubq-2, unc-132, utp-11, vab-23, vig-1, W04C9.4, W08E12.7, Y15E3A.4, Y17D7C.1, Y38E10A.14, Y40B10A.9, Y41D4B.11,
Y44F5A.1, Y45F10D.7, Y46E12BL.2, Y48A6B.3, Y54E10A.10, Y54G2A.11, Y57A10A.27, Y69E1A.5, Y71F9AR.4, Y73B6BL.270, Y97E10AR.4, ZC190.4, ZC190.5, ZC449.5, zhit-3, zig-1, ZK1055.5, ZK1127.4, ZK632.9, ZK757.2, ZK856.7
